acetate chemotaxis defective
Caenorhabditis elegans, WormBase phenotype annotations

Failure to execute the characteristic response to acetate compared to control animals.

Identifier: WBPhenotype:0001736
Parent terms: is a positive chemotaxis defective

Genes whose perturbation gives this phenotype (1):
- osm-3 (Osmotic avoidance abnormal protein 3): (allele) WBPaper00031959
